Organism: Homo sapiens
Source: Harmonizome dataset COSMIC Cell Line Gene Mutation Profiles
Set type: cell line
Association: gene-cell line associations by mutation of gene in cell line
Measurement: gene mutation by data aggregation

Genes (302):
LRRC7, LRP4, A4GALT, BCS1L, PCDHGB6, SHARPIN, XDH, GALE, MYH8, SPATA31D4, EIF2AK2, RGS12, WDR87, GTSE1, NOTCH4, DSPP, NACC1, AMBRA1, MATR3, PARP12, GGN, NLRP2, KLHL8, GAK, DCHS2,
YME1L1, HMOX1, PIEZO1, ZNF416, ABCG8, ATG2A, DHX57, PRAMEF1, MARCHF6, GTF2A1, CEP162, FGD5, HLA-C, FMO4, CCDC28B, OR1D2, MCCC2, RABGGTA, COL12A1, SGPL1, TNFSF12-TNFSF13, GGT5, FGF3, BCLAF1, MGAT5B,
H2AZ2, DCAF7, ABAT, SLC25A15, GCSAM, PCDHB12, CATSPERD, CCDC125, EFR3B, DCBLD1, FOXA1, PLEKHG4, PDZRN3, ALMS1, FAT4, WIPI2, SOX7, PHF12, ABCF1, RHOA, ATP7A, PHF13, OR7G1, COL5A1, PKD1L3,
TDRD9, OR6K6, CHD3, KMT2E, PELO, DNMT3A, MARK3, EPHX2, SORCS1, OR5AR1, PCDHB16, TET3, RBSN, WRN, CNPPD1, SH3TC1, S100A1, ZNF841, EML5, HINT2, TPSB2, GATAD2A, HUWE1, CHAMP1, CC2D1A,
DBX1, UCK2, TSC1, TECPR1, PRR13, OR52E8, OR7E5P, ACSM2A, PRAG1, MOGAT3, HACD1, TNNI3K, LRRIQ4, SYNJ1, WDR33, WDR81, MAPK8, KIF16B, MAK, AMT, ELF3, SPOCK3, TTBK2, NPL, UGCG,
MUC2, MSL2, YARS2, ST6GALNAC1, ELP1, ACADVL, KLRC3, SLC16A13, SFXN4, LRRC8C, CD207, B3GNT1, TXNIP, TTN, ZNF700, RBM15B, PPARG, MYOM3, TNFSF13, ZNF362, VPS25, ANKRD36, PCDHA13, CAP1, ZNF69,
MYBPC2, FOXRED1, PCDHB10, MYORG, CARHSP1, ACAN, DHRS4L2, SRCAP, KCNA5, SLC5A4, DNAH2, HK3, DAAM2, LOXHD1, GPRC5C, PRDM2, HLA-B, CPZ, SPATA31D1, CSTF1, NUP85, SUCLG1, GBP1, LAMA5, OAS3,
ITGAE, DHX37, CLPB, ITPRIPL1, DGKI, ZFYVE26, PHACTR4, FOXD3, KIF1A, TPR, RABL2B, TBC1D28, NOL7, SNAPC4, ZDHHC8, SLTM, KIAA1671, GEMIN4, SLC30A8, ZNF479, TMX3, GNPTAB, SPRED2, LONP1, UTRN,
EPHB6, BRD2, SPEN, VARS2, FSTL4, GGA2, ESPL1, RASGRP1, MXRA5, MPHOSPH9, SPATA18, WNT10A, MRGPRG, ZNF274, C3, MUC4, GABRB1, RELA, H2AC7, HTR6, NIF3L1, ATP10A, TBPL2, ATG4D, CRIM1,
CAST, SCN5A, ZNF528, ZNF521, NUP205, NAALADL2, KRTAP5-2, MUC6, ZNF573, PLEKHB2, MAMDC4, FLG, OR10G7, IFIT1, SHROOM4, NOTCH3, APP, PLXNA4, DRD5, LRRD1, LAMA2, SOCS3, CABS1, SAMD4A, ELF4,
AGBL5, RYR2, MUC19, OR5P3, ZNF106, CR1, SEMA3F, FREM2, ABCC3, HLA-DPB1, PCDHA10, SLC13A3, PDZD8, MROH2A, BAP1, HPS5, MEI1, ZSCAN29, DARS1, PLA2G4A, NOCT, MYCBP2, MAB21L2, PAXIP1, CGREF1,
FAT2, PPARD, TMOD2, NOTCH2NLA, POU2F1, PEMT, CUBN, KCNJ4, WDR4, ADAMTS12, SLC5A10, BCAS1, FGF18, ADAMTS3, POU3F4, HYDIN, TMED3, TAGLN2, ZNF229, MAP3K15, KMT2D, SULT1A1, TTC7A, PTGR2, SYNPO,
SOS2, SACS

Set: RT4
Human urinary bladder transitional cell carcinoma; established from a recurrent well-differentiated transitional papillary tumor of the urinary bladder (clinical stage T2, histological grade G1, treated with gold grains 2 years earlier and diathermy after recurrence 10 months later) of a 63-year-old man in 1968. (BRENDA Tissue and Enzyme Source Ontology, BTO_0002870)
